Organism: Homo sapiens
Source: Gene Ontology annotations
Aspect: molecular function
Evidence codes: IDA direct assay; IEA electronic annotation

Genes annotated directly (5):
- CSDE1 (cold shock domain containing E1): enables, IDA PMID:32161113; IEA
- DHX9 (DExH-box helicase 9): enables, IDA PMID:17531811
- NEAT1 (nuclear paraspeckle assembly transcript 1): enables, IDA PMID:28379604
- SND1 (staphylococcal nuclease and tudor domain containing 1): enables, IDA PMID:28546213
- XPO5 (exportin 5): enables, IDA PMID:19965479

GO term: RISC complex binding
Binding to a RISC complex.
Identifier: GO:1905172
Synonyms: RNA-induced silencing complex binding
Parent terms: is a ribonucleoprotein complex binding
